# TG(24:0/18:3(6Z,9Z,12Z)/18:3(9Z,12Z,15Z))

Organism: Homo sapiens
Source: Harmonizome dataset HMDB Metabolites of Enzymes
Set type: metabolite
Association: protein-metabolite associations by manual literature curation
Measurement: association by literature curation

Genes (34):
- PNLIPRP1 (pancreatic lipase related protein 1)
- APOB (apolipoprotein B)
- LIPA (lipase A, lysosomal acid type)
- P4HB (prolyl 4-hydroxylase subunit beta)
- LIPE (lipase E, hormone sensitive type)
- MGLL (monoglyceride lipase)
- CPT1A (carnitine palmitoyltransferase 1A)
- CD36 (CD36 molecule (CD36 blood group))
- PNPLA3 (patatin like domain 3, 1-acylglycerol-3-phosphate O-acyltransferase)
- CES1 (carboxylesterase 1)
- PLB1 (phospholipase B1)
- CPT1B (carnitine palmitoyltransferase 1B)
- APOA5 (apolipoprotein A5)
- DGAT2 (diacylglycerol O-acyltransferase 2)
- CETP (cholesteryl ester transfer protein)
- APOA4 (apolipoprotein A4)
- DGAT1 (diacylglycerol O-acyltransferase 1)
- SLC27A1 (solute carrier family 27 member 1)
- LIPG (lipase G, endothelial type)
- APOC3 (apolipoprotein C3)
- LPL (lipoprotein lipase)
- MOGAT3 (monoacylglycerol O-acyltransferase 3)
- MOGAT1 (monoacylglycerol O-acyltransferase 1)
- PNPLA4 (patatin like domain 4, phospholipase and triacylglycerol lipase)
- CEL (carboxyl ester lipase)
- MTTP (microsomal triglyceride transfer protein)
- LIPF (lipase F, gastric type)
- LIPC (lipase C, hepatic type)
- PNLIPRP2 (pancreatic lipase related protein 2 (gene/pseudogene))
- APOA1 (apolipoprotein A1)
- PNLIP (pancreatic lipase)
- APOE (apolipoprotein E)
- CPT2 (carnitine palmitoyltransferase 2)
- MOGAT2 (monoacylglycerol O-acyltransferase 2)

Link: http://www.hmdb.ca/metabolites/HMDB47406
